Compound: mirtazapine
Species: Rattus norvegicus
Database: DrugCentral

Targets (8):
- Adra1a (adrenoceptor alpha 1A): pKi 6.22; gpcr
- Adra1b (adrenoceptor alpha 1B): pKi 6.22; gpcr
- Adra1d (adrenoceptor alpha 1D): pKi 6.22; gpcr
- Drd1 (dopamine receptor D1): pKi 5.38; gpcr
- Drd2 (dopamine receptor D2): pKi 5.84; gpcr
- Htr2a (5-hydroxytryptamine receptor 2A): pKi 8.7; gpcr
- Htr2c (5-hydroxytryptamine receptor 2C): pKi 8.26; gpcr
- Slc6a2 (solute carrier family 6 member 2): pKi 5.79; transporter
